Gene list: imipramine resistant WBPhenotype:0000340
Species: Caenorhabditis elegans
Database: WormEnrichr library Phenotypes WormBase 2018
Set type: genes associated with a phenotype

Genes (10):
paqr-2, lat-1, egl-24, egl-31, egl-38, egl-15, sel-10, egl-47, egl-5, egl-36
